Organism: Bos taurus
Source: Gene Ontology annotations
Aspect: biological process
Evidence codes: IEA electronic annotation

Genes annotated directly (3):
- DNM1L (dynamin 1 like): involved in, IEA
- FBXW7 (F-box and WD repeat domain containing 7): involved in, IEA
- SREBF1 (sterol regulatory element binding transcription factor 1): involved in, IEA

Further genes annotated to more specific terms (13):
HDAC6, DELE1, FBXL4, AMBRA1, PPTC7, CDC37, UBE2A, SLC25A4, MUL1, HTT, HK2, NOD2, SLC25A5

GO term: regulation of mitophagy
Any process that modulates the frequency, rate or extent of macromitophagy.
Identifier: GO:1901524
Synonyms: regulation of macromitophagy
Parent terms: is a regulation of macroautophagy; is a regulation of autophagy of mitochondrion
Regulates: regulates mitophagy
Child terms with annotated genes: negative regulation of mitophagy (2); positive regulation of mitophagy (11); regulation of type 2 mitophagy (4)
